glandular epithelium
Homo sapiens, Harmonizome dataset TISSUES Text-mining Tissue Protein Expression Evidence Scores

Epithelium composed of secretory cells. (BRENDA Tissue and Enzyme Source Ontology, BTO_0002991)

Set type: tissue
Association: protein-tissue associations from automated text-mining of biomedical literature
Measurement: association by text-mining

Genes (430):
PGR PAEP ESR1 MUC1 IGFBP1 OXTR ESR2 ACP3 PROK1 PCNA LTF KLK3 PROKR1 PTGS2 AR SPP1 AQP12B CD79A MUC4 FLT1 CDH1 ISG20 MMP26 PTGER2 WNT7A
S100G SLC24A3 SERPINB11 ERRFI1 HOXA10 ISG15 PGF SLC1A4 TP53 SS18 NOS3 SLC39A10 PTGES3 FGF7 LGALS7B TGFB1 SLCO2A1 MKI67 PTGS1 IGF1 DIP2B AQP5 IGFBP2 IGFBP7 GABARAPL1
KRT7 SSX1 SCGB1A1 KLF9 PIGR KDR HBEGF CHRFAM7A PTGES MUC2 MUC5B IRF2 KRT8 SLC38A6 KRT18 IFI30 KRT6C KLK1 MUC6 VEGFA EGFR HSD17B14 OLFM1 FOS PROM2
ATP1B4 TFF2 HPGD PTGER1 PRL BSG MMP7 ELF3 BAX PTPRC ERBB2 IL11 IFNAR1 PIP TRPV6 RB1 TRO LGALS7 SLPI IRF1 SERPINB1 TGFB3 TGFBR2 AHCYL1 ANGPT1
PTGES2 FGF10 CSH1 CBR1 PTGER4 VSIG1 AKR1C3 SPRR2D ITGA6 CLDN10 CSH2 UPK1B KLK6 IRF9 RTP4 IGFBP3 C3 ALPG ALPP ALPL PDE11A ANAPC1 DCLK1 PTEN KRT5
TTPA SSX2B STC1 MMP2 RPL29 SLC35A3 HSD17B1P1 PRLR SLC35B4 CD44 LIFR HSD17B2 KRT20 GLYCAM1 CDKN2A SOCS4 BCL2 FST NCAM1 FN1 STAT1 ZNF354B DNTT TGFB2 MIF
AMBP CALCA NID2 LTB4R2 IDO1 ELL2 AMACR CTSL NMI LGALS1 ACP5 HSD17B6 ADI1 KRT13 IFNAR2 NOS1 AQP3 KRT4 SH3GLB1 FGGY FRS3 ANGPT2 MAPKAP1 ADAM29 CTSD
ALDH1A3 PRSS23 CREBZF ATP12A SLC7A3 TIMP4 FGF2 SLC13A5 ENO2 PKP1 MET ELF5 HSD17B8 IPO13 FXYD4 AMOTL2 EAF2 CREB3 NDUFA12 EPHA1 IL1B GAST CREG1 SLC39A1 ERBB3
PTGIS BIK ADM CHGA GPR135 CDKN1B RNF138 NRG4 DSP CYP1B1 HOXA11 IGF1R JUN FSTL3 ATP4A ROR2 ADAM8 FXYD6 TLE2 CRB3 SDF4 FAAH GNRH1 HRAS HSD17B3
ARID1A SLC24A4 ITGA4 IHH KRT19 IGFBP6 TIPE2 AQP2 FSCN3 WNT5A NUDT9 CSF1R AZGP1 SEBOX FSCN2 FGFR1 CDX2 PMEPA1 MMP9 INSL3 FBLN1 DPP7 ACSBG1 GPANK1 CTNNB1
C11orf58 MX1 AQP12A RHAG CD55 FSCN1 CSF1 SPRR2A LPAR3 SOCS6 OTP CALB1 FASLG GBP2 MIR181C IVL GJA1 INHA SLC13A2 RNASEH2A PSG9 AREG BYSL FXR1 TFF1
EDN1 DNAH8 CASP3 DHRS9 IL1R1 AMHR2 KRT17 PTAFR ABCC4 ATP2B1 ITGA5 SLC7A5 DNMT3A CD4 MMP3 AQP1 MIP CD46 CSF2 RCAN1 SLC6A14 SP1 IL5RA LPAR2 CREB3L4
FHIT PURA CLDN4 IL1A CDK7 KRAS SLC7A8 MYC INSL5 ANO6 PKP3 PGD TEN1 LYZ SAT1 TF AQP4 CEACAM1 SST HELZ SERPINB7 SLC39A2 IFITM2 PDE5A SSH1
CPA4 ASXL1 SELL IL11RA ERVFRD-1 MUC15 MME IL1RAP EFNA1 CTSS TFF3 IGF2 COMT DNMT1 ARHGAP5 GJB2 HSD17B1 DAB2IP CFTR CACYBP PCBP1 ALOX12 IGFBP4 MFGE8 GRP
ACVR1B MIRLET7D ARNT KLK13 SLC2A3 FGF1 NR2F2 GPC4 NKX3-1 TRIP12 MSMB MEP1B TUBB2A KLK14 NODAL EDNRA AQP10 SYP HPR FGFRL1 LPAR4 NKX2-1 CD68 PCBP2 WNT11
CTSH WNT2 AHR GNRHR SHH PTHLH HSD11B1 BCOR CREB3L1 LPAR1 GAPDH CXCL10 AQP11 PLAU CD59 MCM2 ANG NCOR1 SLC30A5 CPA3 CYP26A1 PRB3 PAPPA LCK ARHGAP18
STARD13 SLC25A20 UPP1 HMGA2 PHB2 TYMP GADD45A ST14 BCAN PLG SMAD3 IL32 DDIT3 SMAD2 DES NFKBIA SRC GCH1 TGFBR1 SDC1 AIRE ANPEP GLB1 HGF AKT1
CD86 SERPINC1 GFAP F3 F2
